Organism: Homo sapiens
Source: Orphanet rare diseases and associated genes

Associated genes (1):
- GCDH: disease-causing germline mutation(s) (loss of function), PMID:18775954

Disease: Glutaryl-CoA dehydrogenase deficiency
Glutaryl-CoA dehydrogenase (GCDH) deficiency (GDD) is an autosomal recessive neurometabolic disorder clinically characterized by encephalopathic crises resulting in striatal injury and a severe dystonic dyskinetic movement disorder.
Identifier: ORPHA:25
Parent terms: is a Cerebral organic aciduria; is a Neurometabolic disease
